Organism: Rattus norvegicus
Source: Rat Genome Database disease ontology annotations
Evidence codes: ISO sequence orthology

Genes annotated directly (2):
- Abca3 (ATP binding cassette subfamily A member 3): ISO from CTD; ISO from OMIM; ISO from ClinVar PMID:15044640; 1 more
- F8 (coagulation factor VIII): ISO from ClinVar PMID:25741868

Disease: Pulmonary Surfactant Metabolism Dysfunction 3
Identifier: DOID:9000122
Synonyms: ABCA3-RELATED CONDITION; ABCA3-RELATED DISORDERS; congenital pulmonary alveolar proteinosis 3; Interstitial Lung Disease Due To ABCA3 Deficiency; PRIMARY INTERSTITIAL LUNG DISEASE SPECIFIC TO CHILDHOOD DUE TO PULMONARY SURFACTANT PROTEIN ANOMALIES; SMDP3
Parent terms: is a interstitial lung disease; is a Congenital Pulmonary Alveolar Proteinosis
